Organism: Caenorhabditis elegans
Source: Gene Ontology annotations
Aspect: biological process
Evidence codes: IEA electronic annotation; IMP mutant phenotype

Genes annotated directly (4):
- pxn-2 (Peroxidasin homolog pxn-2): involved in, IMP PMID:20876652; IEA
- spon-1 (Spondin-1): involved in, IMP PMID:18614580
- unc-23 (BAG domain-containing protein): acts upstream of positive effect, IMP PMID:26435886
- pxn-1 (Peroxidasin homolog pxn-1): involved in, IMP PMID:25475546; IEA

Further genes annotated to more specific terms (1):
- unc-53 (Adapter protein unc-53;Calponin-homology (CH) domain-containing protein)

GO term: muscle attachment
The developmental process in which a skeletal muscle attaches to its target (such as bone or body wall).
Identifier: GO:0016203
Parent terms: is a multicellular organismal process; part of skeletal muscle organ development
Child terms with annotated genes: determination of muscle attachment site (1)
